# OROFACIAL CLEFT 1

Organism: Homo sapiens
Source: Enrichr library DisGeNET
Set type: genes associated with a disease
Resource: https://www.disgenet.org

Genes (11):
- CDH1 (cadherin 1)
- IRF6 (interferon regulatory factor 6)
- MSX1 (msh homeobox 1)
- MTHFR (methylenetetrahydrofolate reductase)
- MYH9 (myosin heavy chain 9)
- NECTIN2 (nectin cell adhesion molecule 2)
- OFC1 (orofacial cleft 1)
- OFC3 (orofacial cleft 3)
- PNRC1 (proline rich nuclear receptor coactivator 1)
- TFAP2A (transcription factor AP-2 alpha)
- TGFA (transforming growth factor alpha)
